# mir-133

Organism: Gallus gallus
Source: miEAA, miRBase Family precursor

microRNAs (4):
- gga-mir-133a-1
- gga-mir-133a-2
- gga-mir-133b
- gga-mir-133c
